Compound: WAY-300769
Species: Homo sapiens
Database: Probes & Drugs

Targets (7):
- ALPG (alkaline phosphatase, germ cell): biochemical pActivity 5.33
- ALPL (alkaline phosphatase, biomineralization associated): biochemical pActivity 4.03
- FBXO3 (F-box protein 3): biochemical pActivity 4.95
- FFP: biochemical pActivity 4.1
- GAA (alpha glucosidase): biochemical pActivity 5.75
- PLAA (phospholipase A2 activating protein): biochemical pActivity 5.17
- TGR: biochemical pActivity 4.35
